Set: MZ in caudal perirhinal cortex
Species: Homo sapiens
Database: Harmonizome dataset Allen Brain Atlas Prenatal Human Brain Tissue Gene Expression Profiles
Set type: tissue
Association: gene-tissue associations by differential expression of gene across tissues
Measurement: gene expression by microarray

High expression (1642):
ABCC11 ACADL ABCC10 PGAP2 SDCCAG8 LRRC4B SH3BP1 TSNARE1 OR6C65 SOAT2 APOBEC3A SACK1E CRCT1 AQP2 LCN8 VWA3A ZNF703 MBOAT4 SPRR1B LHFPL5 TPSAB1 DTNB MRGPRE TAS2R40 OR7D4
SPDEF PIGW NOS3 CYP2B6 SIRPB1 TPSD1 KPRP OR5V1 ITIH1 NMUR2 LOC439951 GPR78 ANO9 ODF1 VPREB3 SNX18 PRR21 FAM178B OR52B6 C1orf210 CCDC177 CFP OR2A1 AVPR1A LCE2A
MAGEA12 CSAG3 RXFP3 LOC440934 AQP9 MEP1A AJM1 PHETA2 OR51M1 IFNA1 KRTAP5-4 SPINK7 SOX15 SLC36A3 EIF5AL1 ACOT4 DBX1 PRODH NPBWR2 GRIN2D FST TTC24 ZNF101 IGHG2 ADCY5
OXCT2 KLF14 SPNS2 FLJ32742 HES7 ANGPT4 LMAN1L GPSM3 SFN GREM1 MX2 CATSPERQ CFHR1 SYN1 TMEM125 KIR2DL1 EOLA1-DT A1BG PSG9 DNAJB8 PRSS58 POU2F2 DEFB4A LOC619427 LOC390760
TBKBP1 SRMS OR4D11 OR5H6 WT1-AS NFX1 C9orf43 RBM33 LCN1 OR10A5 PIK3R6 MAP3K11 PRB1 LOC284412 LETM1 FBXL9P LHB B4GALT2 OR6C74 SUPT20HL1 UBL4A OR6C76 FNDC8 WDR27 NKX1-2
ZNF205 BOK ARRDC2 NPY4R GPHB5 FLJ38379 TPO KIR2DS4 CSN3 PRR22 CDC50B OR8H3 JOSD2 ARHGAP27 PTGIS GJD3 ZNF358 CALML5 LOH12CR2 SPANXN3 TSSK1B SPI1 KRTAP19-8 SIRPB2 IFI35
NCR3 MARK2 ALKAL2 C19orf67 CLCNKA MIB2 OR2C1 KLK2 CASKIN1 TMEM151A PRSS57 AP1G2 LOC284648 LOC338667 SVEP1 GDPD4 GTPBP3 ZNF205-AS1 PI3 OR13A1 DKFZP434A062 ZBP1 HAGLR PTPN7 LCE1F
PROP1 NR5A2 OR10K2 CTXN1 CD68 TIMM29 OR9G9 CHST13 PPP6R1 SPINK4 GP6 KLHDC7B DOC2GP EMC10 UCA1 LINC00482 UPK3B TCL1A MROH6 BHLHA15 LY6G6F EVX1 RASIP1 PRPF40B LOC441528
CLEC10A PTGES2-DT MSL1 MLNR MRGPRD OPN4 KCNG4 OR5L2 SPRY3 CEBPE KRTAP5-10 KCNQ4 RNF183 MYCN NANOS2 FOXJ3 MCHR2 GLB1L2 GRIP2 RBPJL LOC100130093 ZNF862 CACNA1I P2RY10 SAXO1
GFM2 RFPL3S OR2T27 CNPPD1 IL1RN TMEM277P GZMB DOK2 SPATA19 MUC3A VTN DCHS2 ALDH3B1 DRD4 LYZL1 POLR1HASP PTPN22 PRRX2 FAM170A C20orf141 CDK20 CYP4Z2P NFAM1 ACKR5 LCE4A
LY6G6C TNRC18 MAFG-AS1 SLC23A3 TMEM105 CNKSR1 FGF4 LINC01011 GJA8 CTRC APCS CYP11B1 LOC400943 PDE6G OR2A2 RUNX1-IT1 SPRR4 GPR25 TFF1 NPB MFAP3L KCNK15 TBX10 PAX7 MIR646HG
THNSL1 LOC729683 CYP11B2 LRRC26 CILP2 TTTY13 C11orf42 PHOX2A NDOR1 HS6ST3 C6orf47 CSN1S2AP CR1 CCDC73 COL23A1 CTBP1 MSLNL ANHX PLLP OPTC ANO7 PCDHGC5 GRB7 NHERF2 KLK14
KRTAP2-1 GPR15 OR51Q1 LINC00957 BET1L PSORS1C2 UNC93B5 CSTA GCM1 BMF KCNMB1 SPRR1A NXF3 CNGB1 KLF2 LCE6A MAP4K1 MUC2 OR13C4 ARTN ANXA2R IL34 DEFB136 MIR1-1HG EBI3
TSPAN10 GH2 HIC2 OR10A2 RARG OR1E1 DEFB126 TMEM72 LOC441666 ARHGAP27P1 FLJ13744 DOK7 DCST1 KRTAP1-3 PCDHGA9 TMCO2 IL1R2 ESM1 SEMG2 ADGRF3 ADAMTSL5 AMELY PYY2 MIR600HG HMX3
OR10H3 FLJ20518 LINC01205 CELA3A DENR HCN4 CYP17A1 MAP1LC3C TMOD2 SPAG11B ARHGEF38 LILRA1 IDO1 KCNH3 LINC00907 CLUH SHISA7 ABITRAM DEFB130A SLC6A17 LCE2D OR4D6 ARHGEF10 KRTAP2-4 AP5S1
ICOSLG CD101 ZNF833P CSHL1 HTR1B HAUS2 MAGEB16 LOC646513 OR2W3 TRABD CRB3 ISLR ELK3 SCGB1A1 OR8D1 C16orf78 TMEM191B STRA6 ZAN TBC1D10B OR51D1 HNF1A TDRG1 APOC4 ASB16-AS1
GJB1 MAN1B1-DT FGF8 TAAR5 COL27A1 BRI3 IL25 MSMB VSIG2 OR2AE1 ZNF341 LOC644189 CRLF2 CCL17 RPLP2 ICAM4 ADAMTSL4 EHD1 PRDM9 BICDL1 MLXIP PP14571 RBMS2 CRYGN SPMAP2
OR5K4 KRT27 NPM2 GPR157 TLX1 LOC339059 PLBD2 LSMEM2 GRM2 LINC02693 CELA2A CCL22 HR OR10G7 CSTL1 PLAU FADS6 INHA TSPEAR-AS2 ZMIZ2 FLJ31715 FURIN SLC29A2 LGALS7B HCN2
OR2G6 NOBOX CASP8 TEF SLC5A5 LOC401480 VN1R10P NEUROG3 SCGB2A2 TEKT4P2 TLR2 PRSS56 PHC1 CABP5 RGSL1 C2orf42 LINC00315 ITGA11 KRTAP5-8 DGKQ ZG16 KRTAP2-3 RRP12 PPP1R15A PRSS53
LOC100128364 PODXL CABP4 UBTFL1 COXFA4L3 PIGC STC1 MPEG1 SLC29A3 OR2H1 SMCO3 TNFRSF10C LLGL1 SEMA4G HMX1 MMEL1 WDR37 ZNF579 OR2A4 OR5A1 NPSR1 MUC12 PRAM1 SPATA2L FUT4
GIGYF1 KIAA1614 MUC4 LACTBL1 PAXIP1-AS2 NAT2 KRT38 FAM47C SSC5D CNFN DLGAP3 UGT2B15 S100Z TMEM63B SGTB CHP2 GJA9 ECT2L SKI PPM1M CISH ELF4 OR5B21 FBXL16 CD8A
GRIPAP1 P2RX2 SPPL2C DEFB128 PLA2G15 DNAJB3P ZBTB7C-AS2 HMHB1 ZBED10P OTOP2 POMGNT2 HTATIP2 TNNT3 ACSBG2 FLG2 GDNF KRTAP10-7 RPL13AP17 CSH1 SLX4 IL4 FCGR2A BICRA GPT LIME1
BMP3 VPREB1 CSNK1D HOXC11 ADGRF1 LOC100131482 MSLN GPR152 PNPLA2 HCAR3 TMEM150B S100A3 SMIM1 BSND KCNS1 KRTAP10-6 PCDHGC4 RNF31 LGALS9 CCR9 LBH OR10K1 OR5F1 LBX1 SPRY1
OR4X2 S1PR4 DUSP8P1 FOXQ1 LINC00319 ATP5PDP3 APOL1 OR6B3 PCP2 SDS CXCR2P1 FOXE1 OR4D5 VCY SPATA32 SLC17A9 CD300LB MRPL52 C19orf25 OPRD1 C1orf21 RNASE2CP DNM2 IQCF5 SLFNL1
PRB4 KRTAP5-9 OR13H1 ASCL5 CCT8L2 SGCA NAXD ZYG11A HOXB13 TMEM278 GPR142 OASL CCL24 ZBTB46 TMEM143 SLC17A4 MAGEB18 ARPC3P3 LOC440570 ADA2 HYLS1 TRIM10 LARGE2 CDKN2A-AS1 KCTD14
DUX4L3 FPR3 SLC6A18 CACNG1 SPATA31C1 OR10G8 PDCL3P4 MON1B GSX1 PRM2 HAP1 GPX2 FOXD1 CYP2A13 LGALS7 TRIM14 OR10G4 TRARG1 SYDE1 CACNG4 CHRNB2 ZNF793 MISP ETV7 R3HDML
NKX2-5 ULBP1 FAM138F OR52K2 KRT76 PRR25 MINK1 GNB3 HNF4A SIGLEC17P SLC34A1 C19orf53 GUCA2A DOCK3 DEGS2 CEBPD OR2J2 ARMCX2 HMGN3-AS1 RPL13AP20 OR8H2 KRTAP5-AS1 KRTAP10-2 PLA2G2E HSPB6
PLA2G12B KRTAP6-2 RARA KRTAP5-7 SIRPD NCR1 TREM1 TAS2R39 LRRC10 CLEC12A SLFN14 SUSD3 AQP7P1 VGLL2 LMF2 MLXIPL PLCD3 OR1F2P HGC6.3 ZNF319 CLEC4M LRG1 FOXI1 LBX2-AS1 ALX3
IL27 ASB10 NXPH4 ECH1 CCDC70 P2RY4 RHOD OR4K2 SLC28A1 LINC01191 NPBWR1 GAST ST20 LCE3D FOXI3 LCN15 LMNTD2 B3GAT1-DT LAT GFOD2 TRPV6 CREB3L1 DHH OLMALINC SCARA5
QSOX2 PRKACA HHLA2 HDAC5 GFER B3GALT6 KRTAP12-3 OR6K6 LOC100128288 OR13J1 NKX2-3 CACNA1A OR6Y1 PRAMEF1 LOC100129852 OR5AP2 RAB20 HGS ATXN3L GAS8-AS1 ZDHHC19 DNM1P35 UGT3A2 KLRK1 DYNLRB1
SPRR2E FRMD1 PLAC4 KRTAP11-1 RALGAPB LCE2B SAMD10 SNTG2 KRTAP4-1 BORCS8-MEF2B TRIM72 TEKT5 KRTAP5-2 LYPD2 PRSS54 FAR2P1 URAD CCDC85B KLK1 C9orf163 ZNF780B PLEKHG5 COX6B2 EPOP OSBPL7
OSR1 F7 FKBP6 OR10J5 LINC01312 FOXB1 FATE1 CFH GZMM ASCL1 PARP10 RAB41 EMILIN1 ART4 DPRX POTED CFD PLEKHF2 MRPL40 CRYBB3 SMCR8 DEFB123 OR10A6 KMT2D CLDN11
GALR3 OGFR SPACA3 KRTAP23-1 MYO15B OR56B1 ITGA1 GNG13 OR1G1 KRTAP21-1 FOXR1 LOC554207 FFAR2 RAC2 CELF3 GJA5 TRIM69 IRAK2 DEFB118 CEACAM19 CXorf65 OR4D2 CHRM4 TAF6 IL4I1
CAPN13 SARDH CARNS1 PANX3 OR10G9 RASGRF1 HBE1 PCDHB6 LOC728175 MGRN1 LOC100129291 CHIT1 LOC728100 HAO1 LOC113230 MELTF CXCL2 EIF3H TBATA DSPP LYSMD4 LINC03040 SIGMAR1 ADAT3 ADCY10
XKRY RORC NCR2 KRTAP20-2 RPRD1B RAB1B TPP2 SLAMF9 PRM3 ABCA7 LOC100129478 KRTAP20-3 INSL4 ZC4H2 ALS2CL CEACAM16 FAM201A LINC00847 ADAM6 OR5P2 LOC648987 MYOD1 C22orf46P GRPR LOC100132304
C6orf15 NLRC5 NFATC4 SLC6A9 GDF15 GFRA4 RIPOR1 RBM38 LOC100130815 CES3 ANKRD13A CDH24 TFEB ISG20L2 HMGCS2 DCSTAMP FAM20A DICER1-AS1 FHIP1A ISM2 OR2B11 KLK7 AJAP1 ADIPOQ ZNF814
ZNF444 SPATA31J1 HAPLN2 FGL2 KCTD10 ERVMER34-1 IFNL2 TMEM174 CLPSL1 LHFPL6 DND1 INTS5 MESTIT1 TMEM151B ZNF347 NANOGP1 S100P SERINC4 MGC34800 KDELR3 TCN1 CT47A3 USP35 NIBAN2 LOC440173
FCRLB UTS2R ATAD3C BEST4 LAMB2P1 FAM78B PYDC1 RAB11FIP3 CIMAP1D GPR37L1 DNAJC16 MRPL2 SHANK2-AS3 CCIN SPATA12 LZTR1 LCE1E GPR32 TSHB AGRP MAT1A CABLES2 PPP1R11 INA FUT8-AS1
ADH1C SF3A2 F12 LINC00593 MAP2 TCF23 PRR7 GLMP STRN4 GNRH2 APOC3 DUS1L PTGIR GPR150 TLX2 LCE1C GPER1 DHX34 TNNI1 OR8G2P SRF PROK1 BCL2L2 KRT1 KLK11
AOC3 CPB1 PLA2G5 MTMR9LP KRTAP4-12 KRTCAP3 FBXL19 CCDC187 MARF1 BPIFB2 GLIS2 SPMIP10 SLC22A31 CNR2 TREML1 SNX22 SERPINE3 THBD ANKRD40CL RUBCN NOL6 ALPP EVA1B POM121L12 GJB6
TRPV5 LMTK2 ASCL2 KIAA1143 TRIM77 NUCB1 KRTAP5-1 ABHD16B TMEM175 ATP8B3 MYH14 OR2W5 DAB2 EPDR1 OTUD7A TGM1 KRTAP4-11 PRDM6 LINC01126 SPEG SLC24A2 KRT15 ATP4B CFHR3 CSNK1G2
ZC3H12D SLC17A3 RFPL4B DLX4 UTP4 MYSM1 SLC6A20 GDF11 DDX54 COL6A5 LCN2 ORMDL3 TBC1D28 SHISA5 RIN3 INTS15 STAG3L1 FCER2 ANXA8 APOA1 DSP KIRREL1 TPTEP1 RAB3IL1 MAB21L2
DEFB129 DCLK2 UBE2DNL CACNA1B GGN LLGL2 SBK1 RTBDN NLRP8 DNAH3 LCE5A LOC100130071 PPM1H RHPN1 ELOVL3 IL17RE FAM47B CCL14 AMN PHF7 PZP MYEOV TRPS1 SSU72L6 MMP7
DCAF8L2 OR2S2 HIPK3 BCL7A OR11A1 HOXD11 DPM2 ZACN STAB1 SCGB1C1 FOXD2 PAQR6 WDR97 P2RY2 GNG5 FZR1 EPN3 PAX4 FAM219A SMTNL1 TIMD4 CIMIP7 MRC1 RNPS1P1 OR1A1
DCST2 CPA5 ZC3H10 TLX3 MFSD2B KRTAP13-4 PITX3 MAP4 POFUT1 CETP DYNLL2 ILRUN PEX39 RPUSD1 KRTAP10-12 GPHA2 PRSS22 LOXL3 IFNL3 LACC1 TBXA2R OR51T1 LRRC74BNL DENND3 RAP1GAP2
ZNF683 SELENOO PLA1A NBPF7P SIRPG PPP1R3C MEF2D PLEKHN1 PHLPP2 PLEKHG4 TSACC SPPL2B LYPD3 CYP3A43 PHETA1 POM121L8P GPR50 FOXC2 TAS2R20 WFDC10B PAX1 GAB2 LOC100129104 BPIFA1 CPZ
TBC1D3P5 AARS2 GPATCH4 SIGIRR ZNF708 VWA7 C20orf144 MRGPRG-AS1 ADAMDEC1 FBN3 DLGAP2 PRB3 KLK8 IGFALS OR2T34 ADRB3 ABCA8 TAAR6 C5orf46 FBXL18 SELP ZNF707 AGXT MYD88 KCNQ2
LOC100130856 ZSCAN1 MIA2 SH3BGRL3 ARL16 DEFB115 SLC38A8 PCSK4 CBX7 ZFPM1 NT5DC3 GTF2H1 TCP10L3 PIERCE2 PTGDR CST6 CASP16P C3orf62 HAAO LBX1-AS1 CD3D SLC14A2 UCN2 MT4 KRTAP20-1
TIGD4 NCCRP1 XCR1 ODAPH ZNF329 FAM167B COL8A2 C2CD4A SLC35F6 CCL13 SPATC1L TBX18 TIMM50 LRRN4CL CTRB2 CSF3R SLC12A3 MIEF2 PTGDS RANGAP1 CYB5R3 ZNF676 WHRN CTF1 ZNF496
FA2H DND1P1 SOWAHA GRIK5 JADE3 PDE4C FPR2 LOC284009 TTC9B RTP3 CCL18 LBX2 KRT85 NFKBID KRT17 PRR15 COX4I2 EPB42 GAMT PLK3 LOC100132644 PRICKLE3 MSGN1 APOBEC3D GLYAT
SH2B3 FAAP24 DUSP28 LOC100287869 TMEM198B PORCN BRD3OS KCNA10 WNT9A C2CD4D KRTAP15-1 TMC3 PPID GPR119 KIAA0930 ITGA3 CIMAP1A IL37 LINC03122 LOC388248 ZNF624 ITGB2 SCGB2B2 PRR5 MEDAG
KLC2 KCNG3 ABCG8 SLITRK3 LCNL1 AVPR2 BCAM NLRP9 LOC414300 FCHSD1 CLOCK MYADM COX18 ZNF446 C2orf81 DLL3 HSDL2-AS1 LPAL2 NLRP1 ADAD1 MAP2K7 LINGO4 PHOSPHO1 TBC1D29P MGAT1
IPO4 TAS2R4 MDP1 COL26A1 LINC00999 OR6K2 MPC2 UPB1 LTBP4 HIPK2 LINC00205 DEFB103B FAM186B B3GNT9 OR5C1 BMERB1 ANKRD33 GIPC3 TGFA UBN2 HBQ1 SSTR3 CHRM1 LOC100287015 PLXND1
PRRG2 CTRB1 SERPINA11 TPR TCOF1 GPR75 ATP4A RAB4B TATDN2 OR2A20P KBTBD13 EEF1A2 ZBED11 TOP3B ZNF213 KCNJ14 FIBCD1 VARS2 ARHGAP33 SLC5A1 NTNG2 CEND1 MNMIP1 PEAR1 TRIM60
DEFB124 IGLL1 ASB15 NLRP4 KCNK5 ZNF777 DUOX1 COL6A3 FOXC1 LRRC15 STGC3 ORM2 FLCN FCAMR LINC00619 NACC2 SPDYE2 ZFP41 KAAG1 PGM5 PANX2 PABPC1P2 FER1L5 TMEM37 SLC29A4
ANKRD50 OPRL1 SOX17 GUCY2D OR5H1 SLC67A1-AS ATP5MC1P5 TMUB1 ZNF761 MRPS7 ERVV-1 TRIM64B LINC02915 ARHGAP42 SLC47A1 OR10G2 CACNG5 LINC00608 SPINDOC SP100 OR7A17 ZNF775 LOC645752 RELT KERA
KRTAP19-7 MRGPRX4 WFDC11 CYB5R2 OR52N5 KTN1-AS1 PWAR5 TMEM214 LCE2C NMRAL1 GRIN1 TNFRSF13C NR3C2 LINC02870 SECTM1 ALOX15B CLPS RAB38 GNAO1 LY6E WNT2B GGT3P TMED10 F13A1 MLLT6
PIWIL3 LCE3E SPN SNX11 KRTAP3-2 LGR5 SLC9A3 TMEM250 VPS9D1 OR11H1 TNFSF14 LRRC32 NDUFS5P7 GJC3 RDH14 SPACA5 ZSWIM5 WFDC3 ZBTB22 SLC38A11 CSF1 DIRC1 ABCA12 ADH1A TSTD1
SPRR2C AARD LRRC2 CMTM2 COX6A1 TEX56P G6PC2 UPK2 AMH SNHG17 CD19 BCR SP7 BPIFA3 MYL11 C6orf58 XRCC3 COLEC10 TMEM239 GPR82 FBRS SSX9P SYP FOXI2 GADD45B
RIPK4 UGT2A1 CDK5R2 CELSR3 CLDN14 ZNF197 LY9 VAMP2 DNAJC11 CBX3P2 REG3A CCL28 ARL9 MARCO ZFP36 CCDC86 OR7G2 NAA10 CASP5 C16orf96 AQP10 MMP9 KRTAP10-3 KATNB1 HSPC081
SLC1A7 EPSTI1 SLC22A6 RPL34-DT TRPV3 OIP5-AS1 CCDC83 LTO1 KDF1 NEAT1 TBX15 HRC OR10H2 RETN TNFSF12 SLC43A1 MYO1H IER3 TECTB CDR1 PCDH12 NAGPA OR5K3 TEAD3 OTOF
JUNB MYOG KLHL11 ENSA HCG27 TTLL3 TNFAIP8 GJA4 TRDN CLDN6 KRTAP4-4 NME3 COL10A1 PYGM TRIM62 SSTR4 ABCC2 CHAD ITGA8 OR5AC2 AGXT2 KLF16 PTMS PPP1R16A MAGEC1
AANAT LPA TRIM35 LINC00307 KRTAP4-5 STK31 USP43 UTF1 KRTAP19-1 SLC13A4 PRSS47P ANTKMT MAP3K10 KCNV2 SOX14 IGF2 KRT13 FRMPD3 LCE1A FBXL14 KISS1R SLC13A2 LOC729722 P2RX3 PITPNB
GDF2 C1orf141 LOC284912 LOC100128843 PKD1 PDZD4 GABRP PRRX1 PGA3 MBD3L3 GIMAP6 C2CD4B LOC90246 ASB4 SNED1 ALDH3B2 TFE3 CAPN5 SEMG1 ANGPTL7 IL17A INGX ZNF385A INPP5B NEK6
SESN2 OLAH ANKRD2 SEMA3B CORO7 TNF NLRP6 SNAI3-AS1 SNX15 ACTRT2 POLM NPC1 OR11H12 TSPAN32 TTLL8 RHBDL1 PROX2 PLCB2 LRRC18 FAM180A LTA HCRT AGR2 IL9R GP5
ZKSCAN8P1 MTHFR INHBC SLC25A47 ST6GALNAC2 MED7 YPEL1 ANXA9 SPOCD1 ASMTL-AS1 CBFA2T3 CXCL1 FMO1 OR5D16 NUTM1 AP1M2 GGTLC1
